Swertia mussotii: curated Gene Ontology annotations
Source: UniProt-GOA
Evidence codes: IDA direct assay

oxidoreductase activity, acting on paired donors, with incorporation or reduction of molecular oxygen, NAD(P)H as one donor, and incorporation of one atom of oxygen (molecular function, GO:0016709)
- CYP76B10 (Geraniol 8-hydroxylase): enables, IDA PMID:20699579

monoterpenoid biosynthetic process (biological process, GO:0016099)
- CYP76B10: involved in, IDA PMID:20699579
